N-acylsphingosine amidohydrolase activity
Dictyostelium discoideum, Gene Ontology annotations

Catalysis of the reaction: an N-acylsphing-4-enine + H2O = a fatty acid + sphing-4-enine.

Identifier: GO:0017040
Parent terms: is a hydrolase activity, acting on carbon-nitrogen (but not peptide) bonds, in linear amides
Aspect: molecular function
Evidence codes: IBA biological aspect of ancestor; IEA electronic annotation; ISS sequence or structural similarity

Genes annotated directly (4):
- dcd2A (acid ceramidase): enables, IEA; ISS; IBA
- dcd2B (neutral/alkaline nonlysosomal ceramidase family protein): enables, IEA; ISS; IBA
- dcd3A (N-acylsphingosine amidohydrolase): enables, IBA
- dcd3B (N-acylsphingosine amidohydrolase): enables, IBA
